GO term: spliceosomal snRNP complex
Species: Homo sapiens
Database: Gene Ontology annotations
Description: A small ribonucleoprotein complex involved in formation of the spliceosome.
Identifier: GO:0097525
Parent terms: is a small nuclear ribonucleoprotein complex
Child terms with annotated genes: U5 snRNP (31); U1 snRNP (33); U2 snRNP (36); U4 snRNP (18); U6 snRNP (27); U4atac snRNP (11); U6atac snRNP (9); U11 snRNP (2); U12 snRNP (5); U11/U12 snRNP (21); U4/U6 snRNP (20); U4atac/U6atac snRNP (19); spliceosomal tri-snRNP complex (68)
Aspect: cellular component
Evidence codes: IDA direct assay; IEA electronic annotation

Genes annotated directly (1):
- PRPF4 (pre-mRNA splicing tri-snRNP complex factor PRPF4): part of, IDA PMID:25383878

Genes annotated directly: part of, IEA (4):
SF3B3 SNRPB2 SNRPA SNRNP35

Further genes annotated to more specific terms (131):
LINC01138, Homo sapiens (human) non-protein coding lnc-SERHL2-4:2, PRPF31, LOC124903931, PHF5A, RBM42, LOC105370614, Homo sapiens (human) HSALNT0290308, Homo sapiens (human) non-coding RNA, ENO1-AS1, LINC00869, LSM4, SART3, LINC00910, Homo sapiens (human) HSALNT0290309, SNRNP25, SNRPB, SNRPG, Homo sapiens (human) HSALNT0290307, PRPF39, PRPF40A, PPIH, SNRPA1, LOC107986337, LSM7,
LUC7L3, DDX23, LOC100128988, SNRPF, LSM3, DDX46, SNRPGP15, LUC7L, DDX39B, PDCD7, RBMX2, CD2BP2, USP2-AS1, ZMAT2, Homo sapiens (human) HSALNT0278423, SART1, LSM5, LOC105378690, LINC00471, ATP1A1-AS1, SNRNP27, SNRPE, LOC105375683, SNRPD1, TXNL4B,
SF3B5, Homo sapiens (human) novel transcript, antisense to SNX6, SNIP1, SF3A2, LINC03126, SF3B4, SF3A3, LOC100132062, SNRNP40, Homo sapiens (human) HSALNT0098818, SNRPC, RNVU1-30, SF3A1, LOC124902190, CENATAC, PRPF40B, C1RL-AS1, BUD13, CYP1B1-AS1, LOC105377596, RNPC3, ZCRB1, LOC124904137, PVT1, SF3B1,
Homo sapiens (human) HSALNT0001803, SNRNP200, SNRNP48, LINC00265, LOC124905314, LOC124904972, LOC124906134, USP39, LOC124906376, Homo sapiens (human) non-protein coding lnc-SERHL2-4:1, AAR2, SNRPD2, TAF12-DT, SF3B6, Homo sapiens (human) HSALNT0001802, Homo sapiens (human) non-protein coding lnc-HM13-3:1, LOC107984784, PRPF18, Homo sapiens (human) HSALNT0290304, SNU13, Homo sapiens (human) HSALNT0290310, SNRPN, LSM2, TXNL4A, LOC124904613,
PRPF3, U2SURP, PRPF6, ZRSR2, LOC124904135, Homo sapiens (human) RNA, U11 small nuclear, EFTUD2, SF3B2, Homo sapiens (human) ncRNA, Homo sapiens (human) HSALNT0209346, Homo sapiens (human) HSALNT0143440, LOC105370449, WEE2-AS1, LOC105370088, HTATSF1, LUC7L2, LINC02580, Homo sapiens (human) RNA, U12 small nuclear, Homo sapiens (human) novel transcript, TTTY14, LSM6, ZMAT5, LSM8, TSSC4, LINC01780,
LOC107986528, SNRNP70, SNRPD3, PRPF8, OVAAL, LOC124903091
